uridine phosphorylase activity
Danio rerio, Gene Ontology annotations

Catalysis of the reaction: uridine + phosphate = uracil + alpha-D-ribose 1-phosphate.

Identifier: GO:0004850
Parent terms: is a pyrimidine-nucleoside phosphorylase activity
Aspect: molecular function
Evidence codes: IBA biological aspect of ancestor; IEA electronic annotation

Genes annotated directly (1):
- upp1 (uridine phosphorylase 1): enables, IEA; IBA
